negative regulation of neutrophil activation
Bos taurus, Gene Ontology annotations

Any process that stops, prevents or reduces the frequency, rate or extent of neutrophil activation.

Identifier: GO:1902564
Synonyms: down regulation of neutrophil activation; down-regulation of neutrophil activation; downregulation of neutrophil activation
Parent terms: is a negative regulation of leukocyte activation; is a regulation of neutrophil activation
Regulates: negatively regulates neutrophil activation
Aspect: biological process
Evidence codes: IEA electronic annotation

Genes annotated directly (2):
- SRC (SRC proto-oncogene, non-receptor tyrosine kinase): involved in, IEA
- GRN (granulin precursor): involved in, IEA
